# nuclear pore outer ring

Organism: Xenopus laevis
Source: Gene Ontology annotations
Aspect: cellular component
Evidence codes: IEA electronic annotation; ISS sequence or structural similarity

A subcomplex of the nuclear pore complex (NPC) that forms the outer rings of the core scaffold, a lattice-like structure that gives the NPC its shape and strength. In S. cerevisiae, the two outer rings each contain multiple copies of the following proteins: Nup133p, Nup120p, Nup145Cp, Nup85p, Nup84p, Seh1p, and Sec13p. In vertebrates, the two outer rings each contain multiple copies of the following proteins: Nup133, Nup160, Nup96, Nup75, Nup107, Seh1, Sec13, Nup43, Nup37, and ALADIN. Components are arranged in 8-fold symmetrical 'spokes' around the central transport channel. A single 'spoke', can be isolated and is sometimes referred to as the Nup84 complex (S. cerevisiae) or the Nup107-160 complex (vertebrates).

Genes annotated directly (4):
- seh1l.S (SEH1 like nucleoporin S homeolog): part of, ISS
- nup85.L (nucleoporin 85kDa L homeolog): part of, ISS
- seh1l.L (SEH1 like nucleoporin L homeolog): part of, ISS
- nup37.L (nucleoporin 37kDa L homeolog): part of, IEA

Identifier: GO:0031080
Synonyms: Nup107-120 complex; Nup107-160 complex; Nup84 complex
Parent terms: is a nuclear protein-containing complex; part of nuclear pore
